Organism: Danio rerio
Source: FishEnrichr library GO Biological Process GeneRIF Predicted zscore
Set type: genes predicted for the term from their co-expression with genes already linked to it

Genes (79):
akt2 alcama boc cdon cemip2 col18a1a col4a5 col4a6 crb1 dag1 dclk2a dla dld efemp2a epha4a ephb4a ewsr1a fat1a fbn3 fezf2 fgfr2 fn1a fras1 frem1b frem3
gbx2 gli1 gli2a gli2b greb1 gsk3ba hmcn2 hoxb1a hoxd4a igf2bp1 isl2a jam3b kdm6ba lama1 lamb1a macf1a mdka mef2ca meis1b meis3 meox1 mmp15b myh10 ndrg4 nkx6-2
notch3 nr2f1a nr2f2 otx2b pax6a pax6b pde6c pitx3 plod1a qkia rock2a sec31a serpinh1b six3b six7 slc6a9 slit3 smad1 smo sox9a sptan1 tbx2b tfap2a top2b unc45b
vsx2 yap1 zbtb16a zeb1b

Set: neuron cell-cell adhesion (GO:0007158)
